Organism: Drosophila melanogaster
Source: Gene Ontology annotations
Aspect: biological process
Evidence codes: IMP mutant phenotype

Genes annotated directly (2):
- ICA69 (Islet cell autoantigen 69 kDa): involved in, IMP PMID:28455372
- hts (hu li tai shao): involved in, IMP PMID:32107390

Further genes annotated to more specific terms (20):
CG42673 cin Fur1 Neto Nlg1 Nlg2 Nlg3 Nlg4 Nrx-1 p120ctn PICK1 pira pod1 Prosap Smn Sumo Ten-a Ten-m Ulp1 velo

GO term: postsynapse organization
A process that is carried out at the cellular level which results in the assembly, arrangement of constituent parts, or disassembly of a postsynapse.
Identifier: GO:0099173
Synonyms: postsynapse development; postsynapse organisation
Parent terms: is a cellular component organization; part of synapse organization
Child terms with annotated genes: postsynaptic membrane organization (12); dendritic spine organization (6); postsynapse assembly (6); postsynaptic specialization organization (3); postsynaptic cytoskeleton organization (2)
